CTCF_keratinocyte_hg19_2 (part 2 of 3)
Homo sapiens, Harmonizome dataset ENCODE Transcription Factor Binding Site Profiles

Set type: transcription factor binding site profile
Association: gene-transcription factor binding site profile associations by binding of transcription factor near transcription start site of gene in cell line
Measurement: transcription factor DNA-binding by ChIP-seq

Genes, continued:
RPLP1, LOC100130093, PIGX, AJAP1, SMIM29, SLC15A4, AEBP1, C1QL2, ZSCAN23, NWD2, DTWD2, USP21, POU2F2, XPNPEP3, MAP7, WDR87, FOXA3, RXRA, TACR3, ABO, MAT2B, MIR614, SOCS1, E2F1, BCL6B,
CCDC88A, NHERF2, ATXN7L3B, RAVER2, CCL16, STEAP1B, SAMD14, RNASE4, CDC42BPA, INTS7, MIR708, LOC729970, CKS2, CDC20B, GDE1, NDUFA3, FKBP7, PGLS, MIR3960, TNNT3, H4C2, SLC22A17, PDCD11, WBP4, IFIH1,
SLC25A17, NCLN, TRIM45, MTHFS, TEX30, LITAF, NEMF, MAPK11, PRSS56, APOBEC3B, OSBPL5, ABCA1, ADGRG1, MST1R, ZNF488, NR1D2, EPHB4, DPF3, IL22RA1, ACTR1A, TERC, HIVEP2, TSPYL6, EPRS1, RND3,
ACAT1, MCTP1, SH3RF3, NEDD4, KRT24, CCPG1, KIAA1143, MOAP1, CATSPERZ, YIF1B, UCHL3, CASP6, SLC9A7, CSNK1G2, SPACDR, EPO, COG8, PITPNC1, PLEKHG4, SNX3, SHB, FKBP14, HAPLN3, SYNE2, ZNF428,
SERPINA7, MIDEAS, MLLT3, MRGPRG-AS1, SSBP1, SNX17, ELK4, PRR14L, FNBP1, HAPSTR1, MRPS16, GLB1L, RAB1A, OAT, ZNF324, HS3ST2, ENDOG, TTC17, PTPRK, C3orf49, C8G, MLST8, LOC100505658, PRSS38, FANCG,
ADORA2B, ZNF174, ZYX, CTSL, SENP5, RPL7, ZNF451, AIPL1, ZFHX3, EIF4E, KRT19, HSPA1L, SIPA1L3, CSF3, ABHD18, NOS1AP, IGF2BP2, KMT5B, MIR205HG, GPN3, BAIAP3, MRPL44, ZC3HAV1L, OR4S1, DFFB,
COL2A1, VASP, SLC18B1, FZD2, CFAP52, CC2D1B, KCNA1, CHRNB1, MPPED2, SLC35E2A, MIR4741, KIAA1549, AOC2, RBM39, ACER2, UBC, RRP9, HDAC2, TRAPPC2L, RAD51L3-RFFL, ADGRF3, TBX10, ADPGK, CXCL5, CCNYL1,
HYOU1, FUNDC1, OBSL1, ZNF618, PRAC2, SDHAF1, TSSC4, DHCR24, BRWD1-AS1, RPS6KA1, UCK1, PCDHGA3, H2BC9, PANX2, EPPIN-WFDC6, CENPB, MYO1B, KLRC4, TIMCC, FOXG1, DHRS13, MIR636, COL14A1, LAPTM4B, PENK,
MIR19A, INSM1, SNORD33, SLX1A, FUT4, RSPH4A, PCDHB9, NSUN6, GOLGA5, COL12A1, RSRC1, LOC283194, RBM24, ARHGEF3, ZNF649, PLEKHF2, PTBP1, SMARCD1, SLC9A3-OT1, MAP3K3, ZNF100, TSG101, RBBP8, TASOR, SPON1,
RPL36A, AMDHD2, CAPN7, VTN, ERVK13-1, ADNP, UMODL1-AS1, ECD, USP16, CHD4, FAM110B, GBX2, RHOD, GDF9, TSLIG3C, ETFDH, ZNF814, TSC22D1, POLR2F, CTSV, PIGL, SPRED1, TIMP2, ACIN1, BEX5,
IGFBPL1, HOTTIP, ZNF511, MAGEA8, BTBD2, DCHS2, GTPBP4, CCT2, ERC1, MIR4695, AAAS, RNF141, MLLT10, RPL23AP82, CCDC110, PLD3, KLHL21, POLR2J3, GABRA5, SAE1, C20orf96, QDPR, TEN1-CDK3, NHLRC1, SLC37A2,
RTL9, NPHS2, FAM161B, PCOLCE, ZNF503-AS1, SH3BP1, QRFPR, PKP1, TMEM200B, USP12, LOC645513, GPR35, SLC23A3, ATG16L2, FZD8, POMT1, FADS1, CTTNBP2, RING1, ZDHHC16, LINC03103, EIF1AD, MAPK3, SPINK7, GLCE,
PRRX1, COX7A2L, HEXIM2, XPO7, PLRG1, LOC285626, LINC00612, SIDT1, BMP4, G3BP1, PLA2G4F, KIFBP, COL22A1, ZNF747, KRABD3, ATP6V0B, HSDL1, ARK2N, GTF3A, NRF1, SLC25A13, PMM1, EPGN, WDR31, RBCK1,
HOXD10, ANKRD2, VWA1, EIF3C, ZNF772, HOXC8, HERPUD1, IFFO2, KCNB1, CIMAP2, MPHOSPH6, GDAP1L1, CBL, TNFRSF18, SLFNL1, MGRN1, CSNK1G1, RAPGEF3, AQP10, CYBRD1, MTRES1, MATCAP1, ENC1, SPSB2, FDXACB1,
SLC52A2, MARCHF2, MYO3A, WDR6, EMC4, DET1, ZNF763, ZC4H2, REXO1, TEX261, ALDH6A1, KIAA1217, RPS6KA4, LYSET, NKAIN2, RPS15, URB1-DT, ATP8B5P, SUSD2, HMCN1, PRPF40B, SLC16A2, AMDHD1, DCC, SDHAP3,
VTI1B, XDH, CDK8, KCNH8, CNIH1, PHTF2, PSMC3IP, SPAG4, MAZ, RARG, KCNK5, CD72, BACE1, ANTKMT, PPP2R5A, RAI14, GJC1, DACT3, AFP, MAP3K4, PRP4K, RCOR1, TMC7, HMGCR, GDPD5,
CCNP, KAZALD1, PNPLA7, DBNDD1, MRM3, CNTNAP3, TNFRSF14, H2AC4, B3GNT9, FOXO1, SLC25A29, ALKBH5, GPRIN1, GALNT10, KRTAP10-2, MIR4652, CYP7B1, BOLA2, PRSS22, EIF2A, NPAS3, MAGEL2, LY6E-DT, HDAC7, ISM2,
NTN4, CFAP61, RABEP2, CYP46A1, SLFN5, PPM1D, SYNGR1, ILF2, CCBE1, TYW1B, APRT, NSMCE1, EPC1, CIDEB, AP3B1, H4C11, RHOT2, SPIN2A, MTMR3, HINT2, ALKBH4, PUF60, BICD1, IL31RA, ATP7A,
MIR484, KIAA0232, AK9, ACYP2, SPRY1, ST8SIA6, POLR2A, MIR100HG, NOXO1, BCL2L1, TPD52L2, ARPC5L, NALF1, MAX, WDR89, LINC03040, RAP1GAP, FRMPD1, AJM1, GPR143, PRDM10-DT, FYB2, JAG1, RPL35, CYB561D1,
MIR3155B, LOC728743, C1QC, SLC13A2, LOH12CR2, PRPF40A, TBC1D1, WFDC10A, PTHLH, MEI1, C1QTNF1, PCSK6, PTGDS, LOC100130417, PHC3, KANK4, APOL5, DDX10, TLCD4-RWDD3, TIGD1, LGALS7, IQCH, KCNS2, NEUROD2, WAS,
MIR4740, KIFC3, KIF21A, BRAF, ADCY5, SLC39A9, ZFP36, STARD7, VSIG10L, EPB41L4A, POU2AF3, CFL1P1, GJA3, ZNF592, SNORD116-3, SPP1, STAG1, CAB39, FKBP3, MDP1, SOCS3, FAM78B, S1PR1, LURAP1L, PPIL1,
TRIR, ANAPC10, SRSF3, ZNF443, GALNT11, MBOAT2, MCUR1, SNORA17B, PSENEN, MYL6, PLPP6, SACK1C, AKAP1, TMEM51-AS1, B3GALT4, PLAGL2, HDDC3, EHBP1L1, GNG12, DRC3, TMEM150A, GHITM, PARVA, SUGCT, ALDH2,
SNAI3, MXD3, CCNB2, IL27RA, PEX12, EZR, ZNF184, SNCB, SCAF8, NGLY1, WDR74, GMPPA, ANKMY2, TIGD5, NUGGC, SLC25A44, TMPO, ROBO4, CNEP1R1, TTYH1, PRR23B, TELO2, SBDS, CNNM1, THOC5,
ZNF417, ACP1, BDKRB1, UGT1A5, PIWIL1, PES1, CTAG1B, ATP6AP1, SEC31B, ASB3, SMAD2, MTX2, RPAP2, ORAI3, HMGN3, ASAP2, PWWP2A, HERC5, SNORA44, IFT46, PABPC1L, TSPAN33, EXOSC1, PKD1P1, TSHR,
P2RX7, SNORA10, RASGRF1, B3GNT7, DEPDC1B, CHD3, COL26A1, RNF38, LCLAT1, USP36, LOC643542, SLC12A8, FMC1, MYEOV, LOC100505795, LINC00229, SLC24A3, FLJ42627, ZNF250, BCL2L11, NEAT1, EFHD2, MAFG, MAFA, GCLM,
VGLL4, B3GALNT2, CCNL2, CPSF7, TSPOAP1, RAB26, UBE2F, PCP4, RRP8, LRRC36, LDLRAP1, EIF4EBP1, TEKTL1, PLSCR3, CDH2, SEH1L, ATP6V0E1, PGRMC2, ANKRD36B, EPB41L4A-AS1, LCAT, NATD1, ERRFI1, SFXN2, KRTAP10-1,
MYOM3, FLVCR2, NOG, TAS1R3, STRBP, BOLL, PPFIBP2, FAM181B, ESF1, SEL1L3, AMOTL1, LRRC41, ZNF252P, SPSB4, HSPA12A, IRAK2, HEATR3, ZNF181, MAP1LC3B, SRSF10, PDLIM5, PRSS48, ARHGAP27, CTBP1-DT, AMACR,
KRIT1, MORC4, ZSCAN32, DAAM1, PTMA, UGCG, GJC3, KLK5, SRSF2, RFT1, JMJD7-PLA2G4B, HTRA4, MTMR10, NRN1, METTL17, ADCY6, SH2D4B, ZNF516, SH2D4A, SETD1A, AZIN1, TMEM266, ACKR3, HSD17B7, KLK10,
DGAT1, AP1S2, FAM234A, HOMER1, SRM, C15orf40, PIGP, ORC4, HELZ2, ALDH1A2, RCBTB2, FMNL3, ITGA6, ZNF548, IFITM1, MARCHF9, NCCRP1, TMEM144, CCDC85B, LOC202181, COPS8, ENTPD7, ZNF324B, RTN4RL1, CCNT1,
C9orf78, PLA2G7, AUP1, SMPDL3A, UPF1, SLC16A9, LOC284395, SRCIN1, CDC123, MIR4653, HTR7, LINC00324, FAM66E, PCDHGA1, PCDHB13, GPAT4, ADRM1, RBM25, KDM1B, SCAF11, MIR3130-2, VMO1, RNF146, PCDHGB3, GTF2I,
P2RX4, SMIM10L2B, KATNA1, ONECUT3, TCF3, SNX25, CFAP20, ZMAT3, S1PR3, RUBCNL, GINM1, PDE5A, C11orf86, DMRT3, KANSL1L, CLN6, MZF1, P2RY11, IPO9, GFM1, TAGLN2, LINC00574, HOXA4, DUSP14, FAM169A,
WNT9B, PSMD8, MIR4664, PRSS12, HEG1, TMEM216, GRK4, RBBP6, SLC18A1, FZD4, MIR449B, IGFL3, CEP120, ATP13A2, ASS1, MTNR1A, MIR4658, DDX6, SHTN1, PCYT2, TDRD7, SLC25A19, DMTN, ZNF827, MRNIP,
FOXQ1, LOC148413, SH3GLB2, GRIP2, FICD, ZNF692, SCML2, TRAPPC8, APOL2, RAPH1, H2AZ1, ZNF575, SGSH, STPG2, SOX12, LOC81691, ABHD14A-ACY1, LRFN5, NFKB1, RUNDC3A, AIG1, NTMT1, DSP, BEX3, MIR125B1,
EDEM2, TSPAN4, GSR, RPL3L, BCAP29, SLC5A1, OTUD4, CEP63, MICU3, TCERG1, CDC50B, TLR10, DHRS7, MERTK, PRSS33, MARCKS, EXD3, FAM167A, MRPL41, TEKT4, TLL2, GUSBP2, MIR3191, GPR39, ATF4,
CPA1, VCP, TEAD4, TPK1, RGPD8, LAPTM4A, TREH, ZNRF2, SLC18A3, AAK1, SNORD1B, BTBD17, H4C13, RGS9BP, NIFK, PANK2, TGM2, TIMM13, CFAP90, CTTNBP2NL, CSTA, MYO5A, MYOCD, PDE9A, SLC35B1,
CDC42EP1, ALG1L1P, TTC28-AS1, FGF8, P4HTM, KITLG, RPS26, ZFTA, DDX20, LOC375196, DZIP1L, ARV1, CYB5R4, GTSE1-DT, KANK1, SMC3, SEMA6B, RYR2, ERAL1, SOX13, SPECC1L, CRYBG1, FAM8A1, SCO2, TM7SF3,
PPP1CA, SOS1, WDR45, ABCD1, BASP1-AS1, RNF2, FKBP8, TP53I3, AGPAT2, CTXN1, CILP, MCFD2, ANKRD20A11P, SNX1, IQCN, TRAM1, UBA6, KIAA0040, GNAS-AS1, OSTC, ARAF, MIX23, ATXN2, TTC21A, EGR4,
ATG2A, UBB, CHPF, SLC22A3, SRSF4, RHEBL1, ZBTB7B, IFITM2, TFIP11, DPY19L2P3, TEX22, TMCC3, LETM2, PLCL1, TAS1R1, PLPP3, DUSP28, MIR770, MBNL1, MINDY4, RAB20, FIMP1, LCN2, BCO2, NIBAN2,
SLC4A1AP, SREBF2, MGAT2, LOC100289656, NUCKS1, KCNT1, ATG16L1, CD1B, CCDC142, ZBED5, TRPC4AP, MAP3K1, PSMA7, METTL5, HNRNPF, COX8C, GAMT, SAMD11, PIK3AP1, ALKBH8, ANKRD18A, UBAC2, RTL8A, HSD17B12, DDIAS,
SYN1, MTIF3, VPS41, LIN54, BPGM, PODNL1, COL4A1, PAN2, ZNF841, FBXO46, SMIM8, NUCB1, GPD2, IFRD2, SFXN5, KIAA1328, RBM7, SSBP2, WT1, STEAP1, P4HA1, KDM2B, MED30, NAA15, JUND,
CCDC6, RSU1, GORASP2, THBS3, MIR126, LOC154761, IL2RB, VCL, SNW1, PPP4R1, TSLIG3B, ISY1, CMSS1, ADAM32, GH2, YKT6, TXNDC16, GGA1, SEMA3F, TIGD4, SMIM12, ST8SIA1, FOXS1, SNHG28, SCPEP1,
ROPN1, ANKRD26, CD300LG, ATP6V1F, NASP, PKIG, REPS1, POU6F1, PAPOLA, CH25H, POLE, IL18, NOP14, SOX17, GUSBP1, ELFN1, CBY1, SAC3D1, YBX2, PIP4K2B, RAB7A, SLC9A2, MARVELD2, SNX2, WSCD2,
CHAC1, CRBN, RANBP9, SLC20A1, PRKAG2, ZFP91, NCMAP, ZNF197, HMGCS1, FADS3, SDHC, ZNF737, SNX29P1, JAK2, AFDN, CUL4A, LIF, PTEN, MIR4690, CDC73, POLDIP3, SOX9, CAMKK2, CYTH4, MAN2A2,
UQCRH, PIR-FIGF, MIR143, ANKRD36, VIM, GABBR2, ST8SIA5, SHISAL1, CPSF1, SMS, LARP7, MTF1, SP8, TYW1, FAABTP, SEPTIN11, TICAM1, GBA1LP, SNORD115-48, SLC12A3, GAP43, PTBP3, LINC00160, MIR3184, SCN5A,
NLRX1, KCNJ8, DOCK6, ANKRD11, P2RY2, PRKCD, MARCHF8, NSUN5P1, RRP12, OLFML3, PRR7, NTSR1, ENTPD6, MRPL4, EMX2, METTL2B, C11orf24, PCDHGB6, LDHC, MLF2, RDH16, IL11RA, TSPAN2, DOCK8-AS1, NHS,
COMMD8, RILPL2, SRGAP1, NDUFB9, PCID2, CYP3A7, USP47, CRPPA, SNORD35A, ADSS2, GSDME, ZPBP, RASEF, SAMD1, CASP9, VANGL1, ZNF341, HMGB1, TCP11L1, ARIH1, SMARCA2, ZBTB34, GCG, DLX4, TNIK,
ZFP36L2, CMTM8, SFR1, ACBD6, KCNQ5, USP51, NOL7, GTF2F1, SPTLC2, KAT5, PAM16, KLF2, AKR1B15, SCRN2, TUBGCP5, BANF1, SNORD1C, SEMA5A, GHR, CARMIL2, NDUFC1, ATG13, STAU2, ASB1, RIPOR3,
SETBP1, CCNA2, FABP6, CCDC117, MAF1, ACBD5, STX16, DAPK2, DHRS4-AS1, DROSHA, WDR5B, SCO1, KLF8, FLJ42351, MACROD1, MAU2, CYTH3, SLC36A1, H2BC8, THOC1, NDUFAF4, PCNA, YY1, IGFBP4, ARHGAP17,
MCC, LAMC3, PREP, KHDC4, MYCBPAP, NCKAP1, CYSRT1, PRDM4, ADRA2C, GPR27, PAQR6, CNR1, STEAP2, CLTB, DTD2, HLX, PRSS30P, AMIGO3, PACRG, NKAIN4, RHOT1, MGC45800, FGF7, ASNSD1, KCNN4,
MAGIX, MFHAS1, NHSL1-AS1, EEF1A2, NRARP, YAP1, MIR1226, IL12A, DPP8, GLOD5, UBE2E3, KLHL11, GPR88, AMPH, MRPS34, CRACR2A, STUM, DCTPP1, TMCO1, NBEA, UTP25, RAB31, BPIFA2, CALB2, OSBPL10,
MEG3, TMX3, NCBP3, PRSS35, ALDH5A1, AKAP8, PARP6, NIPSNAP2, KLHL20, TAF1D, HOXC11, ABTB3, ARB2A, ARL4C, ARPC1A, AHRR, TULP2, SEZ6L2, RTN4RL2, PCDH17, TMEM250, HSD52, MIXL1, ADHFE1, DNMBP,
PAGR1, RBM47, RINL, RUBCN, MLYCD, IL17RB, NDUFAF6, AHI1, LLGL2, MPV17L, MYH16, LAD1, SKIL, RHOBTB3, MIR1237, NTSR2, HLCS, NRG1, ZNF3, LOC100506368, ERMN, PUM2, PCDHGA8, DKKL1, KCNK7,
SOX18, CRAT, TFB2M, LOC100507194, KCNK17, PBLD, RPP14, PDXK, PCGF1, ISG20L2, TSSK2, TP53INP2, PEX5, DCTN6, GSTP1, CKB, ZNF791, FHIP1A, ZBTB47, MIER3, LENG9, VAV1, ORC6, C18ORF21, STIM1,
PAWR, JAML, GALNT18, CD47, CCNI2, C5orf15, DNAJC1, CHD6, DUOXA1, VRK2, BATF3, PPP3CA-DT, CCDC59, ALOX15, PRDM1, SLC9C1, MKNK1, LOC100506023, FIG4, LVRN, UIMC1, PIP5K1C, KCTD12, CPAP, CMTM3,
UBTD2, MIR3939, LPAR1, ERCC6, PPP1R12A, PLK4, RGPD5, PCDHGA6, ERO1B, SPTB, CXCL3, MTNR1B, TMEM35B, EMC6, THADA, CEBPE, KLC2, GPR55, UBQLN4, FAM180B, RPL10L, TBC1D21, DDX60, ENTPD3-AS1, NKAP,
POC1B, PXK, ANKMY1, GDAP2, HECW2, ASB8, KLHL35, DOCK8, MIDN, NID1, FBXO38, MC3R, ZNF616, TRAF3IP2, NUDT7, DEF6, ZEB1-AS1, RAMP1, KCNE1, RAB40C, RHOQ, RPS19, SNX33, ZBTB44, MRPL30,
SYTL1, SMYD4, SLC7A6OS, PRDM13, GAS6, SPATA24, TRAF4, CCDC175, WDR18, MIR22HG, CCDC138, ZSCAN20, MIR638, RAX, NABP2, H3C11, BAHD1, PGCKA1, CREBBP, TMEM260, SIK2, LOC440700, BZW1, WNT1, YBEY,
C1orf21, TMTC2, BCL6, ATG10, NT5C1A, ANGPTL4, CEACAM5, ADAMTS16, MIR375, NFYA, PPP1R3E, CCND2, RNMT, NFS1, ZNF469, ERICH1, CHST9, MYOD1, RAB13, NCS1, FABP3, TCF12, ABCB7, RHBDL2, RND1,
VPS33A, PTGS2, HACE1, MIR3197, FAM174C, TTC33, LIPA, SCN2A, ZSCAN21, GDPD2, S100A1, FMOD, ZNF574, LOC727896, H2AC20, SCARNA2, CORO7-PAM16, ACTG1, PTH2R, NOP14-AS1, SMPD4, LINC02210, ULK2, HTR1B, NAA38,
GTF3C3, PTPN14, TEDC1, UFM1, LINC01588, ARMC2, ADAMTS3, RHBDF1, SERHL2, PTGES2, ELAVL4, LAMP3, TMTC4, MIR203A, RPGRIP1L, MAPKBP1, CHMP6, PYGO1, POU2F3, LOC100128076, PRELP, EPB42, HIPK1, PRKAR1B, MEGF10,
ABCD4, RAB11FIP3, DCTN1, PACS1, CEP135, PITPNB, C6orf141, GIT2, LOC653486, SPIRE1, SFXN4, GAPVD1, BECN1, MESP2, RPF2, SNAR-A1, NDUFAF3, CAHM, PYROXD1, LOC150935, MIR101-2, ADH5, MIR3618, UCHL5, AFMID,
AATF, CLEC1B, TBC1D4, MIR345, SMARCC1, HPCA, CHP1, TPPP3, SF3A3, PRKCG, SEPTIN7, AP1S3, TMED3, HLA-H, ERP27, ABHD11, PCBD2, TSPAN17, CRTAC1, NECAP2, C2CD2, OGFR, ERAP1, PCDHB14, UBE2L6,
SNORD124, KIF20B, TRIM65, ENDOV, STUB1, ZNF829, PEBP1, GFER, EXTL3, ZNF564, PRNT, NIPBL, MIR4718, ALG5, TPD52L1, SEC13, EXO1, ESRP2, SNORD60, DCXR, TOB1, MORN5, WTAP, VCAN, EID2,
CREB3L2, LCORL, KIAA1191, BMERB1, PHAX, KCNC1, HGSNAT, PCNA-AS1, IGSF11, FBN2, EN1, UBE2Q2P1, U2AF1, SHC2, RHOB, TOMM7, ADPRS, VN1R2, TNFRSF12A, CPLANE1, METTL4, ARSK, FGF19, DNAAF1, TRIB1,
CADPS2, KRT80, LTB4R, MIR1224, ADAMTS17, SH2B1, KCNQ1OT1, SPECC1, C16orf86, INTS14, RPL3, CCDC149, JAG2, CATSPER4, TCAF2, SAXO4, SPIDR, RSPO2, KCNJ5, NECAB2, CDKN3, PRKD1, TSC22D2, FAM86C1P, RDX,
EPCAM, MDGA1, IRF3, CCDC62, AGBL5, GADD45B, TMC5, NEURL2, HEATR5A, ANKRD20A8P, FAM171A2, JPT2, ZBTB2, SLC38A11, HAX1, CCDC12, TRMT11, PROM2, LIMS1, TCERG1L, PKDREJ, SPNS1, KRT5, MYO1H, TGIF2,
ILDR2, WWC2, MGA, LAMTOR1, BHLHE40, YBX3P1, MYO5B, CDADC1, RBM8A, CRYZ, BTBD19, CNTN5, TOB2, KRT7, KRT6A, BTBD18, VEGFD, SLC4A3, TACSTD2, SP9, SOAT1, GRK2, BICC1, RUNDC1, RASL11A,
TCF7L1, PLEKHG2, TTPAL, SSR4, POLD2, LRRC73, ZNF551, FUS, ZSCAN2, LCE1F, LOC100630918, TMEM53, OMP, WWC1, CDC40, HOXB8, C1orf220, SLC5A3, AGBL1, PCSK4, GDPD1, PCDHA8, QRICH1, MIR4669, NIP7,
TUBB6, TMEM198, GLIPR1L2, MIR4787, POMC, ZC3H7A, LOC100288069, ATL3, IGF1R, HIF3A, MIR675, CACNA1D, CASTOR3P, SULT6B1, CIT, WARS2, SMG7, ADGRB2, TMEFF2, MDN1, PRDM9, ARF6, SARAF, HOMER3, NODAL,
IRX2, KIF1B, POLR3G, CSH1, LIPG, UNC5A, IFI6, FAM220A, PUSL1, WNT4, DTHD1, SCGB2A1, FBXO32, GYG1, GATA6, F11R, CRABP2, SMG7-AS1, DENR, HSD17B1, HMSD, ARHGEF39, STAG2, TMEM80, ABTB2,
ELP1, TMEM52, LOXHD1, GNG8, CRNDE, TARBP1, NFATC4, LOC100131655, GALT, GOLGA8A, CTU1, SEC23A, MIR3124, SAAL1, ADAM8, GPKOW, FBXL17, FGD3, LARP6, C12orf56, MIR596, GEMIN8P4, ZNF202, HAGHL, HOTAIRM1,
FAM43A, INTS10, DUT, CFP, CDK5R1, SLC66A3, PEX10, CFTR, PYROXD2, BCAM, CHMP5, GATAD2A, FZD5, CYB5D1, ADAMTSL4, DSTN, ORAI1, ZRANB2, CCDC137, NUP42, TACR1, RETREG2, SNUPN, DHRS1, CWC27,
LAMTOR2, GNB1, PATL1, TFAP4, SUMO3, RASGEF1B, CEP104, CCNK, ZNF700, CCDC83, MMACHC, METTL23, NOL4, EIF2B5, ACO1, STN1, COLCA1, TRAPPC10, DNASE1, MRM1, SQSTM1, TBC1D22A, CLDN25, SLC25A45, CCNJ,
MIMS2, SHARPIN, FAM177A1, SPTLC3, H2BC13, RPL38, DDN, MCHR1, ALAD, SLC25A5, PPP1CB, RNU4ATAC, PCDHGA12, LINC01550, PARM1, AKIP1, C1S, CEP78, H4C6, DIS3, ZNF787, ESAM, POLR2I, CD151, PANK1,
MLEC, TSNARE1, DAB2, PRKCQ, CC2D2B, JMJD8, RSBN1, AVIL, PLPP5, WIZ, COMMD5, H4C12, CPNE7, TUBA1B, MIR661, CCDC50, FAHD2A, CSPP1, CYP1B1, CPT1C, PGAP6, CBX2, RNF224, ASIC1, CDK13,
CLCN3, LOC100134368, RASL11B, RINT1, PYCR2, ZC3HAV1, OXR1, CADM2, LAMC2, CSMD2, ESRRA, SDHD, COLGALT1, PSG7, TPPP, RTL5, POP7, MIR4488, SERPIND1, TP53, PSG9, ZSCAN22, NLE1, PNOC, WDR7,
WFDC2, JRK, HS3ST1, ZMYM3, TFEB, CEMIP, HNRNPU, ZCCHC18, ZNF621, ZNF304, XRCC6, NOP9, NADK, PRRC2C, ZCCHC8, CEP43, SRSF12, IFNAR1, SMNDC1, CASC2, PCGF6, CCT7, TRERF1, C9orf163, AMER1,
GNAI1, GRIN2C, ISYNA1, ATP5MJ, TAGLN, SPHK1, USO1, TTLL4, VGLL3, CDH24, HSD3B7, SMAD4, ZNF14, CNTFR, CD82, MYO1D, LRRC10B, SKIC3, LRRC3, RNF125, STYK1, COMTD1, RBM15, PRCD, RET,
MAT1A, SEC14L5, KRT82, BARHL1, CGRRF1, RDH11, NBPF7P, SLC16A1, CCDC148, AGAP11, YTHDC1, PPP1R14B, IL4I1, AREG, EML1, CGNL1, RTL10, CHMP2A, EIF4A1, TMEM14C, APBA3, TTC14, EEF1AKMT2, TMEM31, STAT3,
N4BP3, TMC4, SAT1, PHOSPHO2-KLHL23, ZNF212, ELN, ITM2C, LTB4R2, ERI1, AAMDC, MARVELD3, ASF1B, EIF4ENIF1, FZD3, AP1G2, EPHB6, ASGR1, ITPR1, CUL3, PODXL, TOMM22, BOD1, NME1-NME2, VSIG10, UGP2,
IKZF3, FIBP, MYCN, FBLN1, CDC37, TRAPPC1, CBLN2, MEAK7, H2AX, CLUHP3, LINC00207, DNAJB1, CNOT3, TMEM121B, C2orf72, MUCL1, NTF4, CCL13, SAMD4B, MIR1238, BIRC7, DLX2, ACTN1, GDPGP1, CMPK1,
FAM66A, TOGARAM1, PHLDA2, SIGLECL1, SPOP, PPP2CA, AGTRAP, DHRS11, CEP70, ITGB4, VPS4B, ZNF568, KIF26A, TFE3, TMPRSS9, ADCYAP1R1, DDX47, SNORD34, GFUS, ABHD1, ZNF446, COL24A1, TRDMT1, LOC100507577, FUT2BP,
SLC48A1, COPS7B, PSAT1, LOC100507373, IAH1, RBFA, SEC61A2, CGB2, ACVR2A, MN1, SUGT1, PRRG4, MPG, RAD51D, SMCR5, BIRC2, MRPS26, SUSD6, TMEM201, DGKH, LBX2, TMX1, METTL26, NFKBIE, LPIN3,
RTN4, PCDHA13, ADAM23, EPHX1, CRCP, UBE2Q1, CD1D, PCBP3, ZNF691, SOWAHC, GPCPD1, TNFRSF21, EFNA4, SDC2, TGFB1I1, CCDC24, RALGAPA1, SCX, LRRFIP1, INSRR, DNAI4, PEX2, SDHAF2, TBCE, DOCK3,
ZBTB16, UGDH, SLC5A10, NEURL1B, SH3YL1, CFAP20DC, ADAMTS5, SACK1H, TMCC2, TRNP1, CILK1, TMEM97, SELENOW, IL19, MIR4733, SATL1, GALNT2, CYP1A1, RGS10, NAXD, MRPL58, FOXD3, TMEM255A, MAML3, SYNM,
CSRP2, BICD2, NBPF10, METTL25B, SLC12A2, DHODH, SLC31A2, ELL3, PCDHB16, SNHG20, FAM66D, TOR4A, CNOT6L, POFUT1, MCF2L-AS1, VPS25, HEXIM1, PAK6-AS1, IL12RB1, AP5S1, NADK2, GUSBP11, GFAP, ATG7, BNIP2,
SCAND1, MFAP3L, IGSF9, HSD17B11, KLHDC10, SEMA4B, PRICKLE2, ARPP19, SNORD43, EXOSC2, RBM22, MAP4K5, HADHA, RP1L1, UBR3, BCAR1, UBE4B, RREB1, RNF166, DCP1B, SAFB2, CRADD, CAVIN1, HMGCLL1, RPIA,
CORO1C, TMEM158, ZNF813, LRPAP1, RAB4A, PGLYRP4, TRADD, ZMYND19, BTG1, EHMT1, MIR3678, CDC20, TMED5, LOC100294362, ELL, GRIK4, LRRC56, CCND1, SOCS5, SLC25A33, SCAP, RABGGTA, HOXC12, PRKCA, ARSI,
RNF135, WHRN, H3C10, CHSY3, RAB18, SCN8A, GLMN, QTRT1, MIR4783, OR2A7, DESI1, LINC00239, BACC1, KAT2B, PARL, NME3, HEBP2, NAPA, SCN4B, AAA1, SLC35F3, KLRC4-KLRK1, H2AC13, S1PR5, GAK,
FAM184A, MIR34C, PLCB1, CDK11A, PARP12, ADORA1, ADARB1, EDN2, NDUFA13, FLT4, HDGF, ILK, SNORA37, KCNMB4, LINC00173, MCAM, C6orf89, RBM17, MTSS1, PPY, CDS2, EIF5A2, TTLL1, SLC17A5, ARL5C,
COL9A2, PRKCH, VCF2, ARFGEF2, REEP5, ZNF674, SNORA84, NEDD4L, KCNMA1, SMURF1, BPTF, INPP5E, SLCO3A1, TAMM41, ARHGDIB, TMTC1, BRAP, RASGEF1C, USF3, ZNF774, FFAR1, NMT2, STAT6, FBXO41, KDM1A,
RPSA, IL1R2, TPR, JADE3, FAM3C, SNORD96A, DMWD, ZCCHC24, GCLC, TRIP6, TNR, LGALS7B, RAN, H2AJ, CASK, LONP1, IRF2BPL, ESCO1, MIR3193, PPM1H, TOX3, PNPO, MOB4, ROMO1, LONRF2,
LINC00511, ABCD2, LARS1, ESYT2, SLC32A1, GATA2, ING5, SNRNP25, TSFM, TRIP4, LOC389765, TEAD2, CCN3, RBL2, GEMIN7, BCL2L12, TRIM16, MUS81, MX1, RBBP8NL, MRC2, HEY1, NFKBIL1, MTG1, SIGIRR,
C12orf57, ZNF862, PPP2CB, SEC14L1, TXLNA, DNAAF3, ALKBH2, AURKB, GGT7, GPR37, PPM1K, ADGRL2, CCS, ALG13, REEP4, HADHB, NUMA1, SUPT6H, PADI2, TBCA, ATOX1, SLC16A6, FERMT3, UBE2F-SCLY, POLR2D,
CLSTN2, ADSL, MIR942, ACADVL, FLJ16779, SYT6, TMEM191A, HMOX2, XRN2, PPP3R1, RASSF10, MIR4758, UBE2H, ARL6IP1, RRAD, ILF3, CTCFL, IST1, GNPTAB, PFKFB4, PAX2, ROBO3, S100A7P3, A2ML1, MLH3,
SGCZ, MFSD8, CENPL, PRPH, ANKRD6, MXI1, GOLGA3, LACTB2, ZCCHC3, MFSD11, HYCC2, GNAS, MZT2B, CRYBA1, TSEN54, PPARGC1B, CATSPERG, ADAMTS19, C2CD4D, MROH1, MORC2-AS1, SLC35F1, DYNLT2, UROC1, ZNF439,
INHBE, ADAM30, FAM66B, ZNF836, PMP22, CREG2, CISD3, PRELID1, MIR1260B, DDIT4, CPNE2, ZNF20, RAP2C, SEC22C, DNER, MIR9-2HG, ADISSP, GRB14, CRK, CPNE5, ZNF613, SNORA70, CTDSP1, SCAMP3, CDCA7,
TNFRSF9, MRPL39, LYPLAL1, TMEM38A, POLR3A, CLDN4, LOC93622, PXYLP1, ABHD14B, UBE2D2, ERICH6, DTX4, KRT40, FRAT2, CMTM2, CBR4, MIR3907, PEX26, TFPI2, SLC44A1, SALL4, MED13, PIR, EFR3B, HBEGF,
FZD1, SYNRG, ATP6V0CP3, RPS17, TRMT112, ECEL1P2, MB21D2, GARIN1A, ARHGAP5, BRI3BP, THEM4, PCGF2, HSF2, AK5, PIM1, MIR577, IL17REL, BAP1, MT3, OSBPL11, ATOSA, ACTB, PLEKHG7, CNTNAP1, SMPD2,
COPS9, ZNF180, BLOC1S3, C12orf75, ARID5B, MIR4767, ACTR3C, ABCC5, AGA, SYTL2, MFAP2, INAVA, SUGP1, DRC2, CYFIP2, ARL15, EPS8, MIR4266, PRR34, TP53I13, COL1A2, NGFR, KCND3, DCTN2, FBXO31,
PLK1, DEFB123, SLC46A3, RANBP10, TRAPPC14, PDIA3P1, VPS26A, ODC1, FAM131C, UBIAD1, SNORA24, OMA1, DUSP2, CCSER1, SLC27A2, AASDHPPT, GPR50, JUP, ITPRIPL2, ACTC1, ITGB5, CDK2AP1, SERF2, BEST4, CSNK1G3,
PDE1B, FASTKD4, RIOK1, GTSE1, ZNF627, PNRC2, ZNF783, PDGFC, XTBD1, RGMB, FNBP1L, LZTS3, MIR3925, CENPN, MBTPS1, DRAM1, MESTIT1, OR7E91P, ANKRD39, SCNN1G, RRP1, ZKSCAN5, SLC67A1, EP300, CAB39L,
KLHL36, SLC35G1, AKR1B1, SHROOM2, TENT5B, SMCP, PPP1R9B, HPS6, ZNF140, RCVRN, PHKA1, PCDHGA11, TLCD3B, TLX3, MS4A6E, LYPLA2, RRM2, LOC284837, CHAF1A, TRAM2, MAOA, ATL2, CCNE2, PSMG4, DGAT2,
CCNF, UCK2, BOC, CD58, SH2D3A, SYT1, MPLKIP, PROSER1, IRS2, SLC34A2, CFAP276, BTG2, B3GLCT, WDR38, TESK1, MIR4784, CEBPA, NBR1, NCDN, JMY, TP53BP2, FBXW5, TMEM114, INSM2, HIBADH,
TRIB3, LOC646999, EVI5L, PDCD4, EPHA6, CRYBA2, RAI1, PPP1R7, CHRNB4, LAMC1, UST, PEDS1-UBE2V1, BDKRB2, MAP3K6, PPARG, ANKRD20A5P, ITFG2, PAIP1, ZNF555, PCDHGA7, TAF1B, RDH10, ZMIZ1, HNRNPUL1, GAS2L1,
APOO, SNRPD1, SHC4, GH1, TMEM161A, PIBF1, TRAF1, CMTR2, STK32B, GPR155, RWDD3, ANKRD50, OXCT2, SGSM3, CSDE1, ALDH9A1, B9D1, THBD, PALM2AKAP2, TMEM127, ARMH1, TMEM60, H1-1, TRIM58, TRIM62,
RNF24, STC1, LNX1, SIK1, ARSJ, MTMR9LP, PTPRO, MCM3AP-AS1, MIR205, CCDC74A, CENPS, PFKL, THOC6, COG2, CNDP2, ARHGAP42, NPC2, NXT1, NXPH4, RGS4, CASTOR1, CDPF1, MYSM1, NDE1, NPTXR,
TUBGCP3, SLC12A5, TARBP2, LOC100128164, H4C8, SLC7A7, FLJ25758, C10orf67, TLE3, NDUFB11, PARD6A, MIR20A, MIR4290, B4GALT1, CREB3L1, CDX1, PLCB2, FDX1, ZHX1-C8orf76, LIPT1, PSMD1, STOML1, ATN1, CRY1, CMTM4,
PAQR8, SLC52A3, NUDT3, PLGRKT, ALDH3A2, XPR1, ZNF709, ARL8B, ZNF491, FBF1, LYSMD1, VSIR, TTC13, NETO1, WDR73, CEP19, PPIL6, LIME1, ZNF266, THSD1P1, POU3F2, FBXO34, OTULIN, SDHA, ATRNL1,
KLHL2, MCM3AP, PPP4R3B, ZZZ3, MIR3663, RGPD6, ZNF667, C3orf18, AZIN2, FGF13, ZC3H12D, JAZF1, RPL39L, NHERF1, NFIB, CHCHD6, PEDS1, LMBRD1, UBE2G1, FAAP20, MGAT5B, KIFC2, TERF2, NTAQ1, RPP40,
EIF4E2, CYB5R1, DUSP10, CDKN2D, KRTCAP3, DDX18, TMEM54, FCHSD2, STYXL1, IZUMO4, UFSP2, CCDC144NL, CDH13, HACL2, WARS1, PDGFD, PDP1, CLDN6, FSD1L, ZNF559-ZNF177, TRPV2, BICDL1, MVB12A, ECHDC1, COPZ1,
GRIN3B, GK5, ADGRG3, ERCC5, GRN, TENT5D, TCP11, DLX3, PEAR1, SGK1, CTU2, C7orf57, THRAP3, ANKRD20A4P, HMGXB3, LGI4, MIR1182, ZFC3H1, TSPAN16, USP2, NUDT4, ANKS6, CAMK2N1, ATXN7L3, TCP11L2,
TDRKH, MIR191, VPS35L, GGACT, CYREN, FIGLA, GRAMD1C, REXO2, ADAMTS9, FBXL3, POLA1, FAM149B1, PDLIM2, PIK3IP1, TSKS, PCDHA7, SFTPA1, ZNRF1, LOC100507217, PRXL2C, TRIM61, NME9, NAA80, DNLZ, ARHGEF37,
COQ10A, PDE3B, ABHD17B, EMC9, ZNF778, SNAR-A12, PNP, ZNF765, SQLE, DPH6, TOR2A, FGF9, NAA30, GUSBP5, GSTO1, ARRB1, CDH3, UQCC5, SQOR, SCUBE2, SLC25A15, SPPL3, ERBIN, WASF1, PLEKHG6,
PTPRU, ITGB2, RADIL, SLC6A8, HDAC10, ZNF7, LSS, SLC25A21, LRRC1, KDM6A, NKTR, PKN2, CRACDL, NAP1L1, TTC39A, JADE2, MATN4, FSCN1, VPS28, EYA3, MYC, ZNF566, FAM53A, SLC25A22, ALDH7A1,
PIN1, PDCL3, ETV1, MRPL17, STK26, MAP3K20-AS1, APLP2, CUTC, RASSF8, FLJ44511, MTA2, OR1E2, APLN, CC2D1A, SS18L1, ZER1, GAL3ST4, LUZP2, ANGPTL5, PLXNC1, GSAP, PER2, TMC6, SLC30A10, SOCS2,
AGAP3, MIR3131, TEX35, ZNF385A, MIR129-2, C18orf54, HERC6, CELSR1, SRRM4, BDP1, DAD1, OTUD1, FNDC3B, OPTN, PLIN2, PTPRA, NEO1, WNT7A, WNT2B, NDUFA7, OXLD1, RALA, DCUN1D4, CDH22, MAT2A
